GO term: pancreatic epsilon cell differentiation
Species: Gallus gallus
Database: Gene Ontology annotations
Description: The process in which relatively unspecialized cells acquire specialized structural and functional features of a pancreatic epsilon cell. A pancreatic epsilon cell is a cell in the pancreas that secretes ghrelin.
Identifier: GO:0090104
Synonyms: pancreatic E cell differentiation
Parent terms: is a enteroendocrine cell differentiation; part of endocrine pancreas development
Aspect: biological process
Evidence codes: IEA electronic annotation

Genes annotated directly (1):
- RFX6 (regulatory factor X6): involved in, IEA
